galanthamine
Homo sapiens, DSigDB

Evidence: ChEMBL activity

Targets (2):
- ACHE (acetylcholinesterase (Yt blood group))
- BCHE (butyrylcholinesterase)
